Organism: Homo sapiens
Source: Probes & Drugs

Targets (5):
- CHRM1 (cholinergic receptor muscarinic 1): cellular pActivity 5.97
- CHRM2 (cholinergic receptor muscarinic 2): biochemical pActivity 7.46; cellular pActivity 7.52
- CHRM3 (cholinergic receptor muscarinic 3): cellular pActivity 6.11
- CHRM4 (cholinergic receptor muscarinic 4): cellular pActivity 6.76
- CHRM5 (cholinergic receptor muscarinic 5): cellular pActivity 5.84

Compound: BIBN-99
